MAFG (MAF bZIP transcription factor G)
Homo sapiens, ChEA3 tissue library, skin

Content: genes co-expressed with the factor in samples of this tissue

Co-expressed genes (300):
PPP1R15A, PPP1R18, LEMD2, CSNK1D, DAPK3, ATXN7L3, CDC34, HGS, SQSTM1, AOC2, SLC3A2, LONP1, ZNF653, PLEKHM2, CCDC9, ARHGEF2, BCAR1, YKT6, AP5Z1, KLHL21, KLF16, NFE2L1, GTPBP2, MID1IP1, KCTD5,
VPS37B, MAFK, DLST, STARD3, CDKN1A, PPP6R1, PLEKHM1, HSF1, PI4K2A, STRN4, PPP2R5B, MGAT4B, GNB1, JOSD1, KLC2, BAHD1, ZNF787, ZFAND3, REXO1, DUSP8, ARHGEF18, SMCR8, MAPKAPK2, HS1BP3, SH3BP5L,
BCL2L1, ABHD16B, TSC22D4, RAB35, EGLN2, RAB5C, ZNF777, BCL9L, CRTC2, SCAF1, ARL8A, AKT1S1, SCX, FLII, MBD1, GSK3A, ATXN2L, UBE2Z, VPS37C, TMEM184B, BAG6, FBRS, WBP2, CORO1B, PWWP2B,
BSG, MEF2D, SLC9A1, MAP2K2, GMEB2, LZTS2, TNFRSF10B, CHPF, RAB11FIP5, ZC3H3, UBAP1, IER5, ARHGDIA, FKBP8, ABHD8, UBALD1, ZNF687, EPHA2, ASB1, UPF1, RELA, ERF, MIDN, ZNF598, P4HB,
TRAF4, ZNF865, GIPC1, TNFRSF12A, SMURF1, SLC16A3, SBF1, EPN1, ATP6V0C, PTPN23, SESN2, INF2, QSOX1, RAI1, TPD52L2, IER3, CLPTM1, FZR1, AP2A1, DOHH, PGAP6, SLC75A1, SYMPK, GRINA, RALY,
PPP1R12C, AXIN1, TSSK6, HUS1B, NELFB, NPC1, UBN1, GRN, PANK4, SHC1, MED15, GNB2, TSSK5P, DVL1, IGF2R, SEC61A1, MARK4, BEND3P3, MMP14, HMGXB3, RIPOR1, PROB1, SMG5, SDF4, PIP5K1A,
SRC, MAP7D1, SEC16A, ILRUN, GNL1, CCDC106, SND1, ZNF282, DDA1, ELK1, CANT1, SIN3B, CLPTM1L, SUPT5H, POLR2A, FBXL19, CNOT3, SLC25A25, SZRD1, PTBP1, ANKRD52, SPATA2L, ZNF205, AKT1, GTPBP1,
CBARP, LRRC59, TBKBP1, KHNYN, SCYL1, CDC37, UBA1, SIRT6, EVI5L, NACC1, VPS18, PVR, DNAJC5, PANX2, UBE2J2, PSMD3, H1-10, SLC4A2, ANAPC2, CIC, ADAT3, ZDHHC18, AP5B1, PLXNB2, CDK16,
CDC42BPB, OTUD5, PHLDA3, USP35, SENP3, FOXK2, MAPRE3, AARS1, PLEKHF1, SEC24C, PNPLA6, RBM42, KIF1C, PRKCSH, CEP170B, TAOK2, ZFYVE27, ATF4, NFKBIL1, ZSWIM4, CTDP1, SPATA25, MPRIP, GDI1, RP5-1187M17.10,
RAB1B, TICAM1, SLC12A4, FURIN, HYOU1, TMEM250, TPRA1, PIAS4, PIEZO1, PPP1R9B, CAPN1, PITPNM1, SGTA, GIT1, DLGAP4, STX5, FAM168B, BRD2, TMEM63B, TFE3, DDRGK1, FXR2, ATG2A, ZBTB45, RP11-343C2.11,
GPR107, ISY1-RAB43, LSM14B, SYVN1, ATP6AP1, KDM5C, TRIM11, TAF6L, RPTOR, BAIAP2L1, PPAN-P2RY11, ZMYND19, RAD23A, CHTF8, CD151, AKAP8L, NUCB1, CLTA, PRRC2A, TMEM259, LRFN4, ATP13A2, SLC52A2, MOGS, VASP,
TBC1D10A, MAPK7, FLYWCH1, AP3D1, NCOR2, NOMO1, TLE5, PNPLA2, RIC8A, QRFP, ARF3, TMBIM1, GET4, LRP10, USP36, HOMER3, COPE, MAF1, OGDH, ZNF316, PPP2R1A, FAM219A, STK11, MICALL1, VAC14
